Gene set: USTEKINUMAB
Species: Homo sapiens
Database: Enrichr library DGIdb Drug Targets 2024
Set type: protein targets of a drug or compound
Resource: https://dgidb.org/

Genes (18):
ADAM33 AGBL4 C9orf72 CHUK HLA-C HTR2A IL12A IL12B IL13 IL17F IL1B IL23A NFKBIA SLC22A4 STAT4 TIRAP TNFRSF1B ZNF816
